Organism: Mus musculus
Source: Enrichr library MGI Mammalian Phenotype 2017
Set type: genes associated with a phenotype

Genes (40):
Ager, Apaf1, Bax, Bbc3, Bcl2l11, Bid, Camk2d, Casp3, Casp9, Ccn1, Cdx2, Ctsb, Ddit3, Dnm1l, E2f1, Eef2k, Fas, Foxo3, Ifng, Inpp5d, Itgam, Lcn2, Lgals2, Lrp5, Ltf,
Map2k6, Mdm2, Muc2, Noa1, Nox4, Pacs2, Prtn3, Ptpn6, Rb1, Rel, Sarm1, Sim1, Thbs2, Tnf, TP63

Set: MP:0006043 decreased apoptosis
